Organism: Bos taurus
Source: Gene Ontology annotations
Aspect: molecular function
Evidence codes: IBA biological aspect of ancestor; IEA electronic annotation; ISS sequence or structural similarity

Genes annotated directly (4):
- NUFIP1 (nuclear FMR1 interacting protein 1): contributes to, IEA
- SDE2 (SDE2 telomere maintenance homolog): enables, IBA; IEA
- NUDT16 (nudix hydrolase 16): enables, IEA; ISS; IBA
- NOP56 (NOP56 ribonucleoprotein): enables, IEA; IBA

Genes annotated directly: enables, IEA (7):
A0AAA9TX77, DDX21, NOP10, NOP58, NUDT16L1, NUDT5, UTP6

Genes annotated directly: enables, IBA (5):
HEATR1 WDR3 IMP3 BYSL IMP4

Further genes annotated to more specific terms (10):
- DHX37 (DEAH-box helicase 37)
- PDCD11 (programmed cell death 11)
- ISG20 (interferon stimulated exonuclease gene 20)
- NHP2 (NHP2 ribonucleoprotein)
- UTP25 (UTP25 small subunit processome component)
- TBL3 (transducin beta like 3)
- RRP9 (ribosomal RNA processing 9, U3 small nucleolar RNA binding protein)
- SNU13 (small nuclear ribonucleoprotein 13)
- XRCC5 (X-ray repair cross complementing 5)
- GAR1 (GAR1 ribonucleoprotein)

GO term: snoRNA binding
Binding to a small nucleolar RNA.
Identifier: GO:0030515
Parent terms: is a RNA binding
Child terms with annotated genes: U3 snoRNA binding (7); box C/D sno(s)RNA binding (1); box H/ACA snoRNA binding (2)
